microRNA set: FOXR2
Species: Homo sapiens
Database: miEAA, TransmiR Transcription factors precursor

microRNAs (1):
- hsa-mir-4485
